# regulation of protein catabolic process

Organism: Drosophila melanogaster
Source: Gene Ontology annotations
Aspect: biological process
Evidence codes: IDA direct assay; IEA electronic annotation; IMP mutant phenotype

Any process that modulates the frequency, rate or extent of the chemical reactions and pathways resulting in the breakdown of a protein by the destruction of the native, active configuration, with or without the hydrolysis of peptide bonds.

Genes annotated directly (5):
- Bdbt (Bride of doubletime): involved in, IMP PMID:24210908
- Rpn1 (Regulatory particle non-ATPase 1): involved in, IEA
- Rpn2 (Regulatory particle non-ATPase 2): involved in, IEA
- Rpn3 (Regulatory particle non-ATPase 3): involved in, IEA
- rpr (reaper): involved in, IDA PMID:17998202

Further genes annotated to more specific terms (101):
- abo (abnormal oocyte)
- Apc2 (Adenomatous polyposis coli 2)
- ari-1 (ariadne 1)
- Axn (Axin)
- CG12147 (uncharacterized protein)
- CG13605 (uncharacterized protein)
- CG13887 (uncharacterized protein)
- CG14105 (uncharacterized protein)
- CG15445 (uncharacterized protein)
- CG2577 (uncharacterized protein)
- CG30496 (uncharacterized protein)
- CG31855 (uncharacterized protein)
- CG4497 (uncharacterized protein)
- CG5111 (uncharacterized protein)
- CG6420 (uncharacterized protein)
- CG8209 (uncharacterized protein)
- CG8405 (uncharacterized protein)
- CG9062 (uncharacterized protein)
- CG9951 (uncharacterized protein)
- CG9962 (uncharacterized protein)
- CkIalpha (Casein kinase Ialpha)
- CkIIalpha (casein kinase IIalpha)
- cort (cortex)
- crb (crumbs)
- CSN4 (COP9 signalosome subunit 4)
- CSN5 (COP9 signalosome subunit 5)
- ctrip (circadian trip)
- Cul1 (Cullin 1)
- Cul2 (Cullin 2)
- Cul4 (Cullin 4)
- dco (discs overgrown)
- Dlish (Dachs ligand with SH3s)
- ebi (ebi)
- eIF3h (eukaryotic translation initiation factor 3 subunit h)
- eIF4A (eukaryotic translation initiation factor 4A)
- EloB (Elongin B)
- EloC (Elongin C)
- ex (expanded)
- Fbl6 (F-box and leucine-rich repeat protein 6)
- Fbw5 (F-box and WD repeat domain containing 5)
- Fsn (F-box synaptic protein)
- fzr (fizzy-related)
- fzr2 (fizzy-related 2)
- fzy (fizzy)
- gus (gustavus)
- hpo (hippo)
- hpRNA:CR32205 (hairpin RNA:CR32205)
- hpRNA:CR33940 (hairpin RNA:CR33940)
- Kcmf1 (Potassium channel modulatory factor 1)
- lncRNA:Vinr (VSR interacting RNA)
- Lon (Lon protease)
- mir-306 (mir-306 stem loop)
- mir-79 (mir-79 stem loop)
- mTor (mechanistic Target of rapamycin)
- muskelin (muskelin)
- phyl (phyllopod)
- PI31 (Proteasome inhibitor 31 kDa)
- pic (piccolo)
- Pka-C1 (Protein kinase, cAMP-dependent, catalytic subunit 1)
- pll (pelle)
- poe (purity of essence)
- Pomp (pomp)
- POSH (Plenty of SH3s)
- RabX1 (RabX1)
- RanBPM (Ran-binding protein M)
- rdx (roadkill)
- REG (Proteasome regulator gamma)
- Rich (RIC1 homolog)
- Rnf146 (Ring finger protein 146)
- Roc1a (Regulator of cullins 1a)
- SAK (Sak kinase)
- scny (scrawny)
- sgg (shaggy)
- sina (seven in absentia)
- sip3 (septin interacting protein 3)
- SkpA (SKP1-related A)
- slmb (supernumerary limbs)
- Socs36E (Suppressor of cytokine signaling at 36E)
- sordd1 (suppression of retinal degeneration disease 1 upon overexpression 1)
- Sou (Souji)
- STUB1 (STIP1 homology and U-box containing protein 1)
- Svip (small VCP interacting protein)
- TER94 (Transitional endoplasmic reticulum 94)
- Timp (Tissue inhibitor of metalloproteases)
- Tnks (tankyrase)
- trbl (tribbles)
- Ubc6 (Ubiquitin conjugating enzyme 6)
- UbcE2H (Ubiquitin conjugating enzyme E2H)
- Ube3a (Ubiquitin protein ligase E3A)
- Ufd1 (Ubiquitin fusion-degradation 1-like)
- Ufd4 (Ubiquitin fusion-degradation 4-like)
- Usp12-46 (Ubiquitin-specific protease 12/46)
- Usp14 (Ubiquitin specific protease 14)
- Usp2 (Ubiquitin specific protease 2)
- Usp47 (Ubiquitin specific protease 47)
- Usp5 (Ubiquitin specific protease 5)
- Usp8 (Ubiquitin specific protease 8)
- Vhl (von Hippel-Lindau)
- vih (vihar)
- wds (will die slowly)
- Xbp1 (X box binding protein-1)

Identifier: GO:0042176
Synonyms: regulation of cellular protein breakdown; regulation of cellular protein catabolic process; regulation of cellular protein catabolism; regulation of cellular protein degradation; regulation of protein breakdown; regulation of protein catabolism
Parent terms: is a regulation of catabolic process; is a regulation of protein metabolic process
Regulates: regulates protein catabolic process
Child terms with annotated genes: negative regulation of protein catabolic process (24); positive regulation of protein catabolic process (75); regulation of membrane protein ectodomain proteolysis (1); regulation of proteasomal protein catabolic process (72); regulation of protein catabolic process in the vacuole (2); regulation of ubiquitin-dependent protein catabolic process (76)
